myopathy of extraocular muscle
Homo sapiens, Harmonizome dataset DISEASES Text-mining Gene-Disease Association Evidence Scores

Set type: disease
Association: gene-disease associations from automated text-mining of biomedical literature
Measurement: association by text-mining

Genes (65):
PABPN1 EIF6 APPL1 PRMT3 DNAJB1 MYH7 OR5AC2 ARIH2 MYH6 PCOLCE FKBP1C RNF135 HNRNPC PRMT1 HSPA4 SNW1 SYNM HNRNPA1 HSPH1 HNRNPDL MLF1 SRSF3 MYH2 SLC12A6 PCP2
PABPC1 PRC1 DNAJA1 HMGB2 PDIA3 SIRT1 AMPD1 BCO1 CELF1 MYOG BBC3 HNRNPK MYF5 SACS CDC42 MYOD1 FUS NHLRC1 SRSF2 KNTC1 FKBP1A AFF2 S100P HTT GNE
PAX7 TNFRSF1B FLNA PIK3C2A ATXN3 SST PPT1 TLR3 TNF TLR2 CTLA4 TLR4 HSPA8 OPTN CYP27B1
